# L-iditol 2-dehydrogenase (NAD+) activity

Organism: Saccharomyces cerevisiae S288C
Source: Gene Ontology annotations
Aspect: molecular function
Evidence codes: IBA biological aspect of ancestor; IDA direct assay; IEA electronic annotation; IMP mutant phenotype; ISS sequence or structural similarity

Catalysis of the reaction: L-iditol + NAD+ = L-sorbose + NADH + H+. Acts on a number of sugar alcohols, including (but not limited to) L-iditol, D-glucitol, D-xylitol, and D-galactitol.

Genes annotated directly (2):
- SOR2 (L-iditol 2-dehydrogenase SOR2): enables, IMP PMID:26996892; ISS; IBA; IEA
- SOR1 (L-iditol 2-dehydrogenase SOR1): enables, IMP PMID:26996892; IDA PMID:8125328; IBA; IEA; 1 more

Identifier: GO:0003939
Parent terms: is a alcohol dehydrogenase (NAD+) activity
